ZFAND1
Homo sapiens, miEAA, NPInter mature

microRNAs (46):
hsa-miR-200b-5p, hsa-miR-3064-3p, hsa-miR-154-3p, hsa-miR-224-5p, hsa-miR-532-3p, hsa-miR-5590-3p, hsa-miR-876-5p, hsa-miR-425-5p, hsa-miR-4782-5p, hsa-miR-377-3p, hsa-miR-219a-5p, hsa-miR-1197, hsa-miR-5195-3p, hsa-miR-9-5p, hsa-miR-340-5p, hsa-miR-433-3p, hsa-miR-4262, hsa-miR-103a-2-5p, hsa-miR-216a-3p, hsa-miR-181b-3p, hsa-miR-6835-3p, hsa-miR-142-3p, hsa-miR-15b-5p, hsa-miR-330-3p, hsa-miR-497-3p,
hsa-miR-489-3p, hsa-miR-3529-5p, hsa-miR-3167, hsa-miR-503-3p, hsa-miR-410-3p, hsa-miR-16-1-3p, hsa-miR-1224-3p, hsa-miR-3681-3p, hsa-miR-145-3p, hsa-miR-27b-3p, hsa-miR-130a-3p, hsa-miR-424-5p, hsa-miR-143-3p, hsa-miR-6884-5p, hsa-miR-542-3p, hsa-miR-485-3p, hsa-miR-1298-5p, hsa-miR-34a-3p, hsa-miR-195-3p, hsa-miR-200c-3p, hsa-miR-34c-5p
